# PMC11669947-JCSM-16-e13672-s001.pdf-152-SIX2_SIX2

Organism: Homo sapiens
Source: Harmonizome dataset Rummagene Transcription Factor Associations 2026
Set type: transcription factor
Association: gene-transcription factor associations from automated text-mining of biomedical literature
Measurement: association by text-mining

Genes (25):
PKP2, ATXN7L2, PPP1R3C, KCNT1, RASSF10, ALDH8A1, SPOCK3, IP6K3, AGMAT, CNKSR1, RORC, TCF15, GAMT, GADL1, ABLIM2, PPP3CB, PFKFB1, PGAM2, KLHL38, DOK5, IMPA2, GADD45GIP1, HMGCS2, CAMK2B, ALDH1L1

Study: PMC11669947
